# candesartan pharmacodynamics pathway

Organism: Rattus norvegicus
Source: Rat Genome Database Pathway Ontology annotations
Evidence codes: ISO sequence orthology

The pathway of candesartan-target interaction and of the biochemical or physiological responses to drug. The drug is an antagonist of the angiotensin II receptor type 1. Genetic variations can cause differences in the response of the organism to the drug.

Genes annotated directly: ISO from SMPDB (4):
Agtr1a, Ace, Ren, Agt

Identifier: PW:0002130
Parent terms: is a candesartan drug pathway
